microRNA set: CTC-277H1.7
Species: Homo sapiens
Database: miEAA, NPInter precursor

microRNAs (1):
hsa-mir-222
